Organism: Dictyostelium discoideum
Source: Gene Ontology annotations
Aspect: molecular function
Evidence codes: IBA biological aspect of ancestor

Genes annotated directly (1):
- DDB_G0293938 (hypothetical protein): enables, IBA

GO term: mitochondrial large ribosomal subunit binding
Binding to a mitochondrial large ribosomal subunit.
Identifier: GO:0140978
Synonyms: mitochondrial ribosomal large subunit binding
Parent terms: is a ribosomal large subunit binding; is a mitochondrial ribosome binding
